# histone H2AQ104 methyltransferase activity

Organism: Arabidopsis thaliana
Source: Gene Ontology annotations
Aspect: molecular function
Evidence codes: IBA biological aspect of ancestor

Catalysis of the reaction: L-glutamine(104)-[histone H2A] + S-adenosyl-L-methionine = N(5)-methyl-L-glutamine(104)-[histone H2A] + S-adenosyl-L-homocysteine + H+. Note that this corresponds to Q105 in yeast.

Genes annotated directly (3):
- AT5G52490 (Fibrillarin family protein): enables, IBA
- FIB2 (fibrillarin 2): enables, IBA
- FIB1 (fibrillarin 1): enables, IBA

Identifier: GO:1990259
Synonyms: histone glutamine methylase activity; histone glutamine methyltransferase activity; histone-glutamine methyltransferase activity; histone-glutamine N-methyltransferase activity
Parent terms: is a protein-glutamine N-methyltransferase activity; is a histone H2A methyltransferase activity
